PMC8034723-pone.0248984.s003.xlsx-LUAD-lowELF4 Up Genes-Unnamed 0
Homo sapiens, Enrichr library Rummagene signatures

Study: PMC8034723
Set type: gene sets mined from supplementary tables of open-access papers
Resource: https://rummagene.com/

Labelled up (249):
ACOT12, ADAMTS19, AFP, ALB, AMBN, APOA1, APOA2, APOC3, APOF, ASIC2, ASPG, BPIFB2, BPIFB6, BRS3, BSX, CA5A, CA6, CALB1, CALCA, CALY, CARTPT, CBR1, CDH22, CEL, CELA2A,
CELA2B, CFHR1, CFHR2, CGA, CGB1, CGB2, CGB3, CGB5, CGB7, CGB8, CHGB, CLCA1, CLEC2D, CLVS2, CNMD, COL25A1, COLEC10, CPA1, CPN1, CREB3L3, CRH, CSN1S1, CSN2, CT45A1, CT45A10,
CT45A2, CT45A3, CT45A5, CT45A6, CT45A7, CT45A8, CT45A9, CTRB1, CTRB2, CYP2A13, CYP2A6, CYP2A7, DEFA5, DEFB125, DGKK, DKK4, EMX2, ETNPPL, F9, FABP12, FABP7, FEZF2, FGA, FGB, FGF3,
FGF4, FGG, FGL1, FRG2, FRG2B, FRG2C, FSHB, FTH1P19, FTHL17, G6PC1, GCG, GFRA4, GLRA2, GLYATL3, GOT1L1, GP2, GUCA2B, HDGFL1, HPD, HTR3B, IGFBP1, INHA, INS, IZUMO2, KCNU1,
KIR2DL1, KIR2DL2, KIR2DL3, KIR2DL4, KIR2DL5A, KIR2DL5B, KIR2DP1, KIR2DS1, KIR2DS2, KIR2DS3, KIR2DS4, KIR2DS5, KIR3DL1, KIR3DL2, KIR3DL3, KIR3DP1, KIR3DS1, KLK12, KLK13, KLK14, KRT33A, KRTAP13-1, KRTAP13-2, KRTAP13-4, LCN15,
LHB, LIN28A, LMX1A, LRRTM3, MEP1B, MROH2B, MSMB, MSTN, MUC2, MYOD1, MYT1, NEUROD1, NEUROD4, NKX2-3, NLRP5, NPY, NTS, OC90, OCA2, OLAH, OLIG3, OR14A16, OR14L1, OR4A5, OR4A8,
OTX2, PAQR9, PAX4, PCK1, PCSK1, PCSK2, PHOX2B, PNLIP, POU3F3, PPY, PRB1, PRB2, PRB3, PRB4, PRH1, PRH2, PRLHR, PRODH2, PRR27, PTPN20, PYY, PYY3, RBP3, REG1A, REG1B,
RETNLB, RFX6, S100G, SAG, SBK2, SCGB2A1, SCGB2A2, SERPINA10, SERPINA6, SERPINA7, SERPINC1, SI, SLC14A2, SLC17A6, SLC30A10, SLC38A8, SLC6A2, SLC7A3, SNTG1, SOST, SOX3, SPACA1, SPACA7, SRARP, SSX1,
SSX2, SSX2B, SSX3, SSX4, SSX4B, SSX5, SSX6P, SSX7, SSX8P, SSX9P, ST8SIA3, STUM, TAC1, TAC4, TECRL, TF, TGM6, TMEM229A, TRIM43, TRIM43B, TRIM49, TRIM49B, TRIM49C, TRIM49D1, TRIM49D2,
TRIM51, TRIM51G, TRIM60, TRIM64, TRIM64B, TRIM64C, TRIM77, TTR, UGT2A1, UGT2B10, UGT2B11, UGT2B15, UGT2B17, UGT2B28, UGT2B4, UGT2B7, VGF, VSTM2A, VSX2, VTN, WFDC12, WFDC5, ZG16, ZP2
